increased circulating lactate level
Mus musculus, Mouse Genome Informatics, Mammalian Phenotype annotations of single-gene genotypes

greater amount of lactate in the blood which is produced from pyruvate by lactate dehydrogenase

Identifier: MP:0013405
Parent terms: is a abnormal circulating lactate level

Genes whose perturbation gives this phenotype (22):
- Hacd2 (3-hydroxyacyl-CoA dehydratase 2): Hacd2<tm1a(EUCOMM)Hmgu>/Hacd2<tm1a(EUCOMM)Hmgu> PMID:36693621
- Pck1 (phosphoenolpyruvate carboxykinase 1, cytosolic): Pck1<tm1Rwh>/Pck1<tm1Rwh> PMID:16300682
- mt-Co1 (cytochrome c oxidase I, mitochondrial): mt-Co1<m1Jiha> PMID:16449238
- Ethe1 (ethylmalonic encephalopathy 1): Ethe1<tm1.1Zev>/Ethe1<tm1.1Zev> PMID:19136963
- Micu1 (mitochondrial calcium uptake 1): Micu1<em#Fink>/Micu1<em#Fink> PMID:27477272
- Adck2 (aarF domain containing kinase 2): Adck2<tm1(KOMP)Vlcg>/Adck2<+> PMID:31480808
- Mldhr: Mldhr<em1Zhgn>/Mldhr<em1Zhgn> PMID:33406399
- Immt (inner membrane protein, mitochondrial): Immt<Gt(AW0256)Wtsi>/Immt<+> PMID:36974636
- Esrrg (estrogen-related receptor gamma): Esrrg<tm1Rev>/Esrrg<tm1Rev> PMID:17618853
- Polg (polymerase (DNA directed), gamma): Polg<tm1Jiha>/Polg<tm1Jiha> PMID:23418460
- Txnip (thioredoxin interacting protein): Txnip<tm1.1Road>/Txnip<tm1.1Road> PMID:18322014
- Slc25a4 (solute carrier family 25 (mitochondrial carrier, adenine nucleotide translocator), member 4): Slc25a4<tm2Dwa>/Slc25a4<tm2Dwa> PMID:9207786
- Uqcc6 (ubiquinol-cytochrome c reductase complex assembly factor 6): Uqcc6<em1Lenh>/Uqcc6<em1Lenh> PMID:35977508
- Mcu (mitochondrial calcium uniporter): Mcu<Gt(IST11669F8)Tigm>/Mcu<Gt(IST11669F8)Tigm> PMID:24212091
- Mpc2 (mitochondrial pyruvate carrier 2): Mpc2<em2Finc>/Mpc2<em2Finc> PMID:24910426
- Atpaf1 (ATP synthase mitochondrial F1 complex assembly factor 1): Atpaf1<em1Cya>/Atpaf1<em1Cya> PMID:34375736
- Scg5 (secretogranin V): Scg5<tm1Led>/Scg5<tm1Led> PMID:12021197
- Bcs1l (BCS1 homolog, ubiquinol-cytochrome c reductase complex chaperone): Bcs1l<tm1.1Levp>/Bcs1l<tm1.1Levp> PMID:21274865
- Pptc7 (PTC7 protein phosphatase homolog): Pptc7<em1Pagd>/Pptc7<em1Pagd> PMID:31324765; Pptc7<em2Pagd>/Pptc7<em2Pagd> PMID:31324765
- mt-Tl1 (tRNA leucine 1, mitochondrial): mt-Tl1<m1Jiha> PMID:35998911
- Mpv17 (MpV17 mitochondrial inner membrane protein): Mpv17/Mpv17 PMID:18818194
- Mlxip (MLX interacting protein): Mlxip<tm1.2Lchan>/Mlxip<tm1.2Lchan> PMID:25145386
